GOBP_DENSE_CORE_GRANULE_EXOCYTOSIS
Mus musculus, MSigDB 2026.2.Mm, GO biological process

dense core granule exocytosis

Exact source: GO:1990504

Members (19):
Syt10, P2rx7, Stxbp1, Rab11b, Unc13c, Stxbp2, Unc13d, Snap25, Syt4, Unc13b, Trim9, Cadps2, Cadps, Stxbp3, Syt6, Rims1, Rab3a, Baiap3, Unc13a
